termination of RNA polymerase III transcription
Candida dubliniensis CD36, Gene Ontology annotations

A transcription termination process that completes the production of a primary RNA polymerase II transcript. RNA polymerase III has an intrinsic ability to terminate transcription upon incorporation of at least 4 contiguous U residues.

Identifier: GO:0006386
Synonyms: RNA polymerase III transcription termination; transcription termination from Pol III promoter; transcription termination from RNA polymerase III promoter
Parent terms: is a DNA-templated transcription termination; part of transcription by RNA polymerase III
Aspect: biological process
Evidence codes: IEA electronic annotation

Genes annotated directly (1):
- CD36_30900 (DNA-directed RNA polymerase III core subunit): acts upstream of or within, IEA
